GO term: cell-cell junction
Species: Dictyostelium discoideum
Database: Gene Ontology annotations
Description: A cell junction that forms a connection between two or more cells of an organism; excludes direct cytoplasmic intercellular bridges, such as ring canals in insects.
Identifier: GO:0005911
Synonyms: intercellular junction
Parent terms: is a anchoring junction
Child terms with annotated genes: adherens junction (5); cell-cell contact zone (5)
Aspect: cellular component
Evidence codes: IBA biological aspect of ancestor; IC inferred by curator; IDA direct assay; IEA electronic annotation; TAS traceable author statement

Genes annotated directly (43):
- aarA (hypothetical protein): located in, TAS PMID:15366765
- abiA (component of SCAR regulatory complex): part of, IC PMID:22891261
- act1 (hypothetical protein): located in, IDA PMID:11278598; IEA
- act10 (hypothetical protein): located in, IDA PMID:11278598; IEA
- act11 (hypothetical protein): located in, IDA PMID:11278598; IEA
- act12 (hypothetical protein): located in, IDA PMID:11278598; IEA
- act13 (hypothetical protein): located in, IDA PMID:11278598; IEA
- act14 (hypothetical protein): located in, IDA PMID:11278598; IEA
- act15 (hypothetical protein): located in, IDA PMID:11278598; IEA
- act16 (hypothetical protein): located in, IDA PMID:11278598; IEA
- act17 (hypothetical protein): located in, IEA
- act19 (hypothetical protein): located in, IDA PMID:11278598; IEA
- act2 (hypothetical protein): located in, IDA PMID:11278598; IEA
- act20 (hypothetical protein): located in, IDA PMID:11278598; IEA
- act21 (hypothetical protein): located in, IDA PMID:11278598; IEA
- act22 (hypothetical protein): located in, IDA PMID:11278598; IEA
- act24 (hypothetical protein): located in, IEA
- act3 (hypothetical protein): located in, IDA PMID:11278598; IEA
- act4 (hypothetical protein): located in, IDA PMID:11278598; IEA
- act5 (hypothetical protein): located in, IDA PMID:11278598; IEA
- act6 (hypothetical protein): located in, IDA PMID:11278598; IEA
- act7 (hypothetical protein): located in, IDA PMID:11278598; IEA
- act8 (hypothetical protein): located in, IDA PMID:11278598; IEA
- act9 (hypothetical protein): located in, IDA PMID:11278598; IEA
- cad2 (hypothetical protein): is active in, IBA
- cad3 (hypothetical protein): is active in, IBA
- cadA (calcium-dependent cell adhesion molecule-1): is active in, IDA PMID:8663243; IBA
- comA (actin binding protein): located in, IDA PMID:11278598
- csaA (cell adhesion molecule): is active in, IDA PMID:11278598; IDA (existence starts and ends during aggregation involved in sorocarp development) PMID:8806827
- fia (actin domain-containing protein): located in, IEA
- forC (actin binding protein): located in, IDA PMID:21846933
- hspc300 (component of SCAR regulatory complex): located in, IDA PMID:22891261
- myoA (class I myosin): located in, IDA PMID:26801966
- myoB (class I myosin): located in, IDA PMID:8980908; IEA
- myoD (class I myosin): located in, IDA (existence overlaps asexual reproduction) PMID:8980908; IEA
- myoF (class I myosin): located in, IDA PMID:26801966
- napA (component of SCAR regulatory complex): part of, IC PMID:22891261
- pirA (component of SCAR regulatory complex): part of, IC PMID:22891261
- ponA (actin binding protein): located in, IDA PMID:12421828; IDA PMID:2673549
- porA (hypothetical protein): located in, IDA PMID:11278598
- scrA (hypothetical protein): located in, IC PMID:22891261
- tgrC1 (IPT/TIG domain-containing protein): is active in, IDA PMID:11071787; IDA PMID:7407916
- vinA (vinculin A): is active in, IDA PMID:21393547

Further genes annotated to more specific terms (4):
fip-1, DDB_G0290921, DDB_G0281499, fip-2
